# ZNF589 (zinc finger protein 589)

Organism: Homo sapiens
Source: ChEA3 tissue library, circulatory
Content: genes co-expressed with the factor in samples of this tissue

Co-expressed genes (300):
PAXIP1, GUSBP1, WWOX, FAM27E3, CLN3, OGG1, LIPE, TRMU, RAPGEF3, MACROH2A1, GRK3, WASH5P, DPH7, ANKRD20A5P, MTARC1, ALDH5A1, CCDC69, ARRB2, SH3GL1P1, OR2A9P, ANKEF1, UGT8, MYO5B, TPM3P9, ZNF182,
KCNB1, SLC5A9, TMPRSS5, CYP27C1, CALB1, STAG3L5P, DUSP22, GAPDHP54, POLR2J2, TMC6, AP000347.2, POLE, CLMN, KCTD9P1, NSUN5P1, ADGRE1, RAD51D, GABRP, STAG3, AMN1, KLHL14, RP11-848G14.5, ACP6, RP11-274B21.12, OTULINL,
ZNF235, TRARG1, XRCC3, BMS1P17, TMEM132C, RP11-428I12.1, DBF4B, ALS2CL, SHMT1, SUGP2, LVRN, RPS6KL1, RP11-206L10.2, ACVR1C, STOX1, SNX15, TEC, SFMBT1, SLED1, PCSK5, CDR1, LOXHD1, ACACB, NWD2, TLDC2,
LRRC18, WDR59, KLHDC4, FAM157A, RP11-777B9.5, PTPN18, COA1, AQP7, CES3, TSHZ2, RP11-484L7.2, RNGTTP1, MYORG, CC2D2B, CPSF6, CSTPP1, LINC00680, ASB14, PTPN3, RAB3IP, ITIH5, RTEL1-TNFRSF6B, KRT15, SLCO2B1, GLUL,
CYB5R5, DMAP1, NUP210, ASPNAT, FAR2P2, F13A1, KCNE1, BCL2, ZNF233, RP11-226E21.4, RP11-308D16.2, PLEKHM1P1, ZNF782, SPDYE10, RP11-9J18.1, GPSM2, DPRXP3, RBM33, STIMATE-MUSTN1, SNX18P3, L2HGDH, RP11-124L9.2, RNF175, RP11-1264N5.1, SLC5A12,
MED9, PLEKHG3, GBX2, AOC3, UBE3D, RBM28, NDUFB5P2, SLC2A11, RPS4XP14, RP11-203I2.2, B4GALNT2, FABP4, DDX11, CCDC148, PLPP2, GOLGA2P5, CCDC125, AGK, ECHDC2, RHOU, GTF2IP20, KCNH8, CKMT1A, LAT2, SLCO4A1,
SLC19A3, GINS3, MRC1, CERS3, DCLK1, GHR, AL136097.1, RP11-147L13.7, SDHA, MCM8, AKAP1, GRIN2C, FBXL2, YES1P1, IGSF3, CENPP, LOC100421166, CCNL2P1, VWDE, LRP5L, MFSD6, AKR1B15, POMZP3, ABCA10, CSAD,
UNC80, TYRO3, CLSTN2, S100A1, MRE11, PIGL, OTULIN, TIGD1, HOOK1, SLC7A6, TTC34, FGF10, AL023806.1, NEURL1B, ZNF75D, NPIPB5, REV3L, PRKAB1, C7, EPB41L4B, CAPS2, C19orf33, STARD9, CHL1, PTGER3,
RP11-813P10.1, ADGRB1, AC008810.1, AL135745.1, RP11-231N9.1, SPATA33, TSPYL6, FAM111B, SDK1, ERVW-1, RELT, DGCR5, CDK10, DSC2, SIGLEC1, IGFL4, FCF1P5, TTF2, TPCN2, TAS2R30, RP11-555K2.2, E2F2, PLIN1, AC115115.4, PILRB,
FMN1, SMG1P7, CFLAR, ADIPOR2, APOL6, DGAT2, SLC71A3P, LRRK1, RECQL4, GRIN3A, AC008072.1, LHFPL5, CHKA, TRIM41, SPDYE5, MAK, SLC44A3-AS1, RPS6KA1, NRG2, ATG10, SCART1, FBXO24, ZNF33BP1, SHISA6, WDR62,
OSBPL1A, RP11-22B23.1, RPL17P19, WTIP, LSAMP, RBL1, ABCD2, CD302, CYP26B1, LINC02898, APOL4, CTD-2037K23.1, PRR4, SELENOP, OPRM1, SPDYE1, BBS5, GOLGA8J, ASPA, BX004987.1, KYNU, NRIP2, ATG16L2, CAMSAP3, ZBTB37,
DNAH17, LILRA1, DDI1, CEP250, IFNLR1, F2RL3, TMEM63A, DISP3, BMS1P1, CFAP70, CYB5R4, CCDC88B, BEAN1, BRSK2, AC092881.1, SULT1C5P, ATXN3, ADGRG2, FGF13, GPRIN1, C2CD3, CDH26, PLEKHH1, HNRNPU, SRSF4
